H3K79me2_IMR90
Homo sapiens, Harmonizome dataset Roadmap Epigenomics Histone Modification Site Profiles

Set type: histone modification site profile
Association: gene-histone modification site profile associations by modification of histone near gene in cell or tissue
Measurement: histone DNA-binding by ChIP-seq

Genes (869):
AARS2 ABITRAM ACAD10 ACOT8 ACP2 ADAM32 ADAMTS13 ADAMTSL1 ADIPOR2 AFG2A AHSA1 AKR1A1 AKT3 ALDOA ALG2 ALKBH3 ANKRD49 ANKS1A ANKZF1 AP3S1 AP4B1 AP5M1 APBB3 ARFIP2 ARHGAP1
ARHGAP29 ARHGEF18 ARHGEF28 ARL3 ARL6IP4 ARL6IP6 ARMCX1 ASB3 ASMT ATE1 ATG13 ATG16L2 ATG2B ATG4B ATG9A ATP5MC2 ATP5ME ATP5MK ATP5PF ATP6V0A1 ATP6V0D1 ATP6V1H ATP8B2 AUNIP AUP1
B4GALT2 BAG1 BANF1 BAP1 BCAP29 BCCIP BCKDHA BCS1L BDP1 BGN BLTP1 BLZF1 BRAP BRD7 BRD8 BRIX1 BRSK1 BRWD1 BTBD9 BTD BYSL C15orf40 C18ORF21 C18orf54 C1orf50
C1QBP C1RL C22orf23 C2orf76 C3orf38 C8orf33 C8orf44 C8orf44-SGK3 CACNB1 CAPN10 CARINH CBX3 CCDC43 CCDC80 CCN2 CCNK CCNL2 CCT6B CD109 CDC123 CDC26 CDCA3 CDK8 CDKAL1 CDKN2AIP
CEBPZ CENPI CENPK CENPP CENPQ CEP63 CEP95 CEPT1 CERT1 CFL2 CGGBP1 CHAC2 CHCHD7 CHEK2 CHLSN CHM CHML CHMP5 CHTF18 CHUK CIP2A CITED2 CLCN2 CLHC1 CNPPD1
CNTROB COA5 COL1A1 COLEC10 COMMD10 COPS8 COX10 COX7C CPSF2 CRIPT CRYZ CSDC2 CSGALNACT1 CTR9 CTU2 CUTC CWC15 CYB561A3 CYCS DAP3 DBI DBR1 DCAF16 DCLRE1B DDA1
DDX19B DDX5 DEAF1 DEPDC1B DESI1 DGCR6L DHFR DHRS1 DHX30 DHX38 DHX57 DIS3L2 DLG1 DMAC2L DMAP1 DNAAF5 DNAJB11 DNAJB14 DNAJB9 DNAJC17 DNAJC8 DNTTIP2 DOCK7 DOLK DPAGT1
DPH3 DPH5 DPM1 DPRXP4 DROSHA DUS2 DUS4L DUSP1 DUSP28 DUT DYNLT2 DYNLT4 DZIP3 EAF1 EDF1 EDRF1 EID1 EIF1AD EIF2S1 EIF4A3 ELOVL1 ELP1 EMC1 EMC7 EME2
EMG1 ENSA ENTPD7 ENTR1 EOGT EPB41L4A-AS1 ERAL1 ERCC3 ERCC6L2 ERCC6L2-AS1 ERLEC1 ERMARD ERP44 ESF1 EXOC4 EXOC5 FAM114A2 FAM89B FAU FBRS FBXL6 FER FERRY3 FGFR1OP2 FIRRM
FKBP14 FKBP15 FLJ13224 FLJ37035 FUCA2 FXYD5 FZD7 GABPA GALNT4 GATC GATD1 GCAT GIGYF1 GIT2 GKN1 GLB1 GLRX5 GMDS GNG11 GNRH1 GNRHR2 GNS GOLGA2 GOLT1B GON7
GOT1 GPATCH11 GPR21 GTF2E1 GTF2H1 GTF2H3 GZF1 H1-10 H1-10-AS1 HACL1 HARBI1 HARS1 HARS2 HEATR3 HEATR5B HECTD3 HELQ HELZ HHEX HMMR HNRNPA2B1 HOXB7 HPS5 HSD17B10 HSPA13
HSPA8 HSPD1 HSPE1 HSPE1-MOB4 HTRA2 HYCC2 ID1 IDH3A IDH3B IK IKBKG IL10RB IMP4 IMPA1 INKA2 INTS13 INVS IPO11 IRAK1 IRAK3 IRAK4 IRF3 IRGQ JAZF1-AS1 KARS1
KAT8 KCTD13 KDM4D KDM6A KIAA0319L KIAA0586 KIF20A KIF4A KISS1 KNTC1 KRT10-AS1 KRTCAP2 KTI12 L3HYPDH LCAT LGALS1 LIN9 LINC00685 LINC01963 LMF2 LOC100129148 LOC100130950 LOC100131496 LOC100134868 LOC100288069
LOC100505841 LOC100506469 LOC148413 LOC150776 LOC257396 LOC339874 LOC642852 LOC727896 LOC729609 LPAR6 LRRC41 LRSAM1 LRWD1 LSMEM1 LYSMD1 MAGOHB MAN2A2 MAP3K11 MASP1 MBD1 MCM4 MDH1 MDH2 MED19 MED20
MED21 MED22 METTL17 METTL18 METTL25 METTL4 METTL6 MFAP3 MFF MFSD8 MGC12916 MGC72080 MIB2 MIR106B MIR107 MIR1292 MIR1537 MIR154 MIR17 MIR18A MIR19A MIR20A MIR2116 MIR299 MIR3121
MIR3130-1 MIR3130-2 MIR3136 MIR3160-2 MIR3175 MIR3190 MIR3191 MIR3198-1 MIR329-1 MIR330 MIR3609 MIR3655 MIR3656 MIR374A MIR3944 MIR4253 MIR4312 MIR4450 MIR4642 MIR4657 MIR4667 MIR487B MIR539 MIR545 MIR550A2
MIR550B2 MIR561 MIR618 MIR718 MIR744 MIR758 MIR762 MIR99B MIRLET7A1 MIRLET7E MIRLET7F1 MOCS2 MOCS3 MORC2 MORN2 MPG MPLKIP MRE11 MRM2 MRPL16 MRPL18 MRPL32 MRPL43 MRPS11 MRPS12
MRPS16 MRPS18C MRPS23 MRPS26 MRPS34 MRPS7 MRRF MRS2 MRS2P2 MRTO4 MSH3 MT1E MTFMT MTX3 MUTYH MVP MXRA7 MYL6B MZT2A NAA60 NADSYN1 NAT9 NBPF15 NCAPG NCAPH2
NCDN NCKIPSD NDE1 NDUFA1 NDUFA2 NDUFA6 NDUFA7 NDUFAF5 NDUFAF7 NDUFAF8 NDUFB1 NEK9 NFAT5 NFKBIB NFKBID NFS1 NHLRC2 NID2 NIT2 NLE1 NLRP10 NME7 NNMT NOC4L NOL8
NOP14-AS1 NOP16 NOP2 NOP9 NR1H3 NR2F1 NSL1 NSMCE1 NSMCE2 NT5DC2 NUDT16 NUDT21 NUDT22 NUDT6 NUP133 NUP188 NUP88 NXNL2 ODR4 OGFOD1 OGG1 OR2S2 OR6Q1 ORC1 ORC4
OTUD6B OXNAD1 P3H1 P4HB PAF1 PARG PARP6 PATL1 PCNX2 PCSK7 PDCD11 PDHB PDZD11 PEX26 PGBD4 PHB2 PHETA2 PHF23 PHTF2 PI4KA PIGF PIGS PIGW PIH1D1 PIP4P2
PLAG1 PLEKHG2 PLK1 PLOD3 PLXNA1 PMAIP1 PMPCB POFUT2 POFUT4 POLH POLK POLR1C POLR1H POLR2H POLR2J3 POLR2L POP4 PPAT PPDPF PPP4R1L PRDX2 PRKACB PRPF31 PRPF38A PRPF4
PRPF40A PRPH2 PRR19 PRSS53 PSG4 PSG9 PSMA2 PSMB1 PTDSS1 PUS7L PYCR1 RABL2A RABL2B RABL3 RAD51AP1 RAD51C RAD54L2 RAD9A RASGRF2 RBBP4 RBM18 RBM24 RBM42 RBM8A RCE1
RETREG2 RFC2 RFLNB RIC8A RIOX2 RIPOR2 RNF113A RNF139 RNF166 RNF20 RNF214 RNF31 ROMO1 RPAP3 RPL12 RPL14 RPL22L1 RPL23AP7 RPL27A RPL30 RPL4 RPL7A RPLP2 RPS13 RPS23
RPS28 RPUSD1 RRN3 RRP7BP RTL8B SARS2 SCAND2P SCARNA11 SCN8A SCN9A SCNM1 SDCBP2 SDF2 SEC61B SELENOF SERPINB8 SETD3 SETD5 SF3B5 SGO1 SGSH SH2B1 SH3TC2 SHARPIN SIGMAR1
SIKE1 SIRT2 SIX1 SKIC3 SLC13A3 SLC20A1 SLC26A11 SLC30A6 SLC35F5 SLC38A12 SLC38A6 SLC39A6 SLC3A2 SLC4A1AP SLC52A2 SLC67A2 SLC75A1 SLC9A7 SLFN11 SMAGP SMARCD1 SMARCE1 SMC2 SMCR8 SMG6
SMIM15 SMIM8 SMPD4 SNAI2 SNAP29 SNAPC1 SNAPC4 SNHG1 SNHG10 SNHG5 SNHG7 SNHG8 SNORA10 SNORA13 SNORA15 SNORA16A SNORA23 SNORA24 SNORA27 SNORA33 SNORA44 SNORA49 SNORA6 SNORA61 SNORA70E
SNORA71A SNORA74A SNORA7B SNORA9 SNORD100 SNORD102 SNORD105 SNORD11 SNORD110 SNORD114-20 SNORD114-30 SNORD12 SNORD126 SNORD12B SNORD15B SNORD1A SNORD25 SNORD26 SNORD27 SNORD32A SNORD38A SNORD38B SNORD45B SNORD48 SNORD50A
SNORD50B SNORD52 SNORD54 SNORD58A SNORD74 SNORD75 SNORD76 SNORD77 SNORD83A SOD2 SPOPL SRCAP SRM SRP14 SRP72 SRR SRSF9 SSR4 ST13 ST3GAL3 ST7-AS1 STOML2 STX10 STX4 STX5
STYXL1 SUPT4H1 SUPT6H SUPT7L SWI5 SYF2 SYT16 SYVN1 TADA2A TAF1A TAF1D TAF2 TAPBPL TATDN3 TBCEL TCEAL1 TCEAL9 TCP1 TECPR1 TEFM TENT5A TEPSIN TERF2IP TFPI TFPT
THAP5 THOC1 THUMPD3 TIMM23 TIMM29 TIMM8B TIMM9 TIMMDC1 TIPIN TLE5 TM2D1 TM9SF1 TMEM126A TMEM126B TMEM150A TMEM161B TMEM203 TMEM214 TMEM62 TMEM80 TMEM98 TMPPE TMSB4X TMX2 TMX2-CTNND1
TOE1 TOMM22 TOMM6 TPRKB TRAPPC1 TRAPPC13 TRIM13 TRIM23 TRIM46 TRMT5 TRMT6 TRPA1 TSEN15 TSLIG1 TSPAN4 TTC31 TUBA1B TUBB4B TUBGCP4 TUFM TWNK TXNL4B TYMS TYW5 UBE2G2
UBR7 UCN2 UEVLD UFL1 UNC50 UQCR10 UQCRC2 UQCRH URB1 URB1-DT UROD UROS USP20 UTP15 VIPAS39 VMA21 VPS18 VPS45 VRK2 VTI1A WDR83OS WDR90 XBP1 XRCC6 YAE1
YIPF2 YIPF3 YRDC YY1AP1 ZBTB18 ZBTB20-AS1 ZC3H13 ZDHHC6 ZFYVE26 ZMAT5 ZMPSTE24 ZNF142 ZNF2 ZNF213 ZNF23 ZNF284 ZNF302 ZNF319 ZNF398 ZNF408 ZNF41 ZNF425 ZNF436-AS1 ZNF510 ZNF567
ZNF568 ZNF576 ZNF594 ZNF597 ZNF629 ZNF699 ZNF70 ZNF717 ZNF747 ZNF77 ZNF79 ZNF829 ZNF830 ZNHIT1 ZNHIT6 ZNRD2 ZSCAN16 ZSWIM3 ZWILCH
